# GOBP_REGULATION_OF_INFLAMMATORY_RESPONSE

Organism: Homo sapiens
Source: MSigDB 2026.2.Hs, GO biological process

regulation of inflammatory response

Members (431):
ABCC1, ABHD12, ACE2, ACOD1, ADAM8, ADAMTS12, ADIPOQ, ADORA1, AGER, AGT, AGTR1, AHR, AHSG, AIM2, AKNA, ALOX15, ALOX5, ANXA1, AOAH, APCS, APOA1, APOE, APP, AREL1, ARMH4,
ARNT, BCL6, BCL6B, BIRC2, BIRC3, BRD4, BST1, BTK, C1QTNF3, C2CD4A, C2CD4B, CALHM2, CAMK2N1, CARD8, CASP1, CASP12, CASP3, CASP4, CASP5, CCL1, CCL15, CCL24, CCL3, CCL5, CCL7,
CCN3, CCN4, CCR1, CCR2, CCR7, CD200, CD200R1, CD200R1L, CD24, CD4, CD47, CD69, CD81, CDH5, CEBPA, CEBPB, CELF1, CLEC12A, CLOCK, CMA1, CMKLR1, CMKLR2, CREB3L3, CST7, CUL1,
CX3CL1, CXCL17, CYLD, DAGLA, DAGLB, DDT, DEFB114, DHX9, DNASE1, DNASE1L3, DSG2, EDNRB, ELANE, ELF4, ENPP3, ETS1, EXTL3, F12, FAM76B, FBXL2, FBXO3, FCGR2B, FEM1A, FFAR2, FFAR3,
FFAR4, FGR, FNDC4, FOXP1, FPR2, FURIN, FUT7, FXR1, FYN, GATA3, GBA1, GBP1, GBP2, GBP3, GBP5, GGT1, GGT2P, GGT3P, GHRL, GHSR, GIT1, GNA14, GNAS, GPER1, GPR31,
GPR4, GPS2, GPSM3, GRN, GSDMD, GSTP1, GZMK, HCK, HLA-DRB1, HLA-E, HMOX1, HPSE, HTR2A, HYAL2, IFI16, IFI35, IFNG, IGF1, IL10, IL10RA, IL10RB, IL12B, IL13, IL13RA2, IL15,
IL16, IL17A, IL17RA, IL18, IL18R1, IL1A, IL1B, IL1R1, IL1R2, IL1RAP, IL1RN, IL2, IL20, IL21, IL22, IL22RA1, IL22RA2, IL23A, IL33, IL33R, IL36R, IL36RN, IL37, IL4, IL6,
IL6ST, INS, IRGM, ISL1, JAK2, KARS1, KLF4, KLKB1, LACC1, LBP, LDLR, LETMD1, LGALS1, LGALS2, LILRA5, LPCAT3, LPL, LRFN5, LRP1, LRRC19, LRRK2, LYN, MACIR, MAP3K8, MAPK1,
MAPK13, MAPK14, MAPK3, MAPK7, MDK, MEFV, METRNL, MFHAS1, MGLL, MGST2, MIR105-1, MIR126, MIR138-1, MIR141, MIR142, MIR144, MIR145, MIR146A, MIR149, MIR15A, MIR15B, MIR16-1, MIR181A2, MIR181B1, MIR181C,
MIR187, MIR195, MIR199A1, MIR19A, MIR19B1, MIR204, MIR205, MIR206, MIR20A, MIR21, MIR22, MIR221, MIR222, MIR223, MIR26A1, MIR302E, MIR30C2, MIR31, MIR361, MIR3909, MIR4286, MIR488, MIR590, MIR657, MIR766,
MIR920, MIR92A1, MIRLET7G, MKRN2, MMP26, MMP3, MMP8, MMP9, MVK, MYD88, NAIP, NAPEPLD, NCF1, NEAT1, NFATC1, NFKB1, NFKBIA, NFKBIZ, NINJ1, NKG7, NLRC3, NLRC4, NLRP1, NLRP10, NLRP11,
NLRP12, NLRP13, NLRP14, NLRP2, NLRP3, NLRP4, NLRP5, NLRP6, NLRP7, NLRP8, NLRP9, NMI, NOD2, NPY, NPY5R, NR1D1, NR1D2, NR1H2, NR1H3, NR1H4, NR4A3, NR5A2, NUPR1, OSM, OSMR,
OTULIN, PARK7, PDCD1, PDCD4, PDE2A, PIK3AP1, PLA2G2A, PLA2G2D, PLA2G3, PLA2G7, PLCG1, PLCG2, PLK2, PPARA, PPP1R13L, PRKAR1A, PRKAR1B, PRKAR2A, PRKAR2B, PRKCD, PRMT2, PRMT2IP, PRNP, PROC, PSMA1,
PSMA6, PSMB4, PTGER3, PTGER4, PTGES, PTGIS, PTGS2, PTPN2, PTPN6, PTPRC, PYCARD, PYDC2, RARRES2, RB1, RBX1, REG3A, RELA, RHBDF2, RIPK1, RORA, RPS19, S100A12, S100A8, S100A9, SAA1,
SBNO1, SBNO2, SELE, SELENOS, SEMA7A, SERPINE1, SETD4, SETD6, SHARPIN, SHPK, SIGIRR, SIGLEC10, SIRPA, SKP1, SLAMF8, SLC39A8, SMAD3, SMPDL3B, SNCA, SNX4, SOCS5, SOD1, SPATA2, SPHK1, SRC,
STAP1, STAT3, SYK, SYT11, TAC1, TAFA3, TEK, TGFB1, TIPE2, TLR2, TLR3, TLR4, TLR6, TLR7, TLR9, TMEM219, TMSB4X, TNC, TNF, TNFAIP3, TNFAIP6, TNFRSF11A, TNFRSF1A, TNFRSF1B, TNFRSF6B,
TNFSF11, TNFSF14, TNFSF18, TNFSF4, TNIP1, TRADD, TRAF1, TRAF2, TREM2, TRIM45, TRIM65, TRPV4, TSLP, TTBK1, TTC1, TYRO3, UACA, UBAC2, UFL1, USP18, VAMP7, VAMP8, VPS35, WNT5A, XCL1,
XIAP, YES1, ZBP1, ZDHHC5, ZDHHC9, ZP3

Exact source: GO:0050727
